# AC084082.3

Organism: Homo sapiens
Source: miEAA, NPInter mature

microRNAs (9):
hsa-miR-582-3p, hsa-miR-370-3p, hsa-miR-185-3p, hsa-miR-25-3p, hsa-miR-139-3p, hsa-miR-6893-3p, hsa-miR-221-3p, hsa-miR-331-3p, hsa-miR-4644
